# acetylcholine transport

Organism: Drosophila melanogaster
Source: Gene Ontology annotations
Aspect: biological process
Evidence codes: IDA direct assay

The directed movement of acetylcholine into, out of or within a cell, or between cells, by means of some agent such as a transporter or pore. Acetylcholine is an acetic acid ester of the organic base choline and functions as a neurotransmitter, released at the synapses of parasympathetic nerves and at neuromuscular junctions.

Genes annotated directly (1):
- SLC22A (SLC22A family member): involved in, IDA PMID:27146270

Identifier: GO:0015870
Parent terms: is a nitrogen compound transport; is a acetate ester transport
